Organism: Homo sapiens
Source: HGNC gene groups

Members (6):
HEATR1, NOL11, UTP15, UTP4, WDR43, WDR75

Gene group: UTPa subcomplex
References: PMID:24754225.
Identifier: HGNC group 1483
Parent terms: subgroup of SSU processome
